Organism: Schizosaccharomyces pombe
Source: PomBase single-locus phenotype annotations

Genes whose perturbation gives this phenotype (2):
- cdc2 (cyclin-dependent protein kinase Cdk1/Cdc2): cdc2-33 (amino_acid_mutation, Not assayed or wild type, transcript expression level) PMID:9303312
- yox1 (MBF complex corepressor Yox1): yox1delta (deletion, transcript expression level) PMID:28640807

Phenotype: normal RNA level during mitotic S phase
A cell phenotype observed in the vegetative growth phase of the life cycle in which the amount of RNA measured in a cell during S phase of the mitotic cell cycle is normal (i.e. indistinguishable from wild type). Total RNA or a specific RNA may be affected.
Identifier: FYPO:0006158
Synonyms: normal RNA level during S phase during vegetative growth; normal RNA level during S phase of mitotic cell cycle; normal transcript level during mitotic S phase
Parent terms: is a normal RNA level during vegetative growth
